# Bonuten

Organism: Homo sapiens
Source: DSigDB
Evidence: ChEMBL activity

Targets (1):
- APEX1 (apurinic/apyrimidinic endodeoxyribonuclease 1): Potency 63.1 nM
